GO term: activin receptor binding
Species: Canis lupus familiaris
Database: Gene Ontology annotations
Description: Binding to an activin receptor.
Identifier: GO:0070697
Parent terms: is a transmembrane receptor protein serine/threonine kinase binding
Child terms with annotated genes: type I activin receptor binding (1); type II activin receptor binding (2)
Aspect: molecular function
Evidence codes: IBA biological aspect of ancestor; IEA electronic annotation

Genes annotated directly (5):
- CRIPTO (cripto, EGF-CFC family member): enables, IBA
- SMURF1 (SMAD specific E3 ubiquitin protein ligase 1): enables, IEA
- LOC111092907 (teratocarcinoma-derived growth factor 1-like): enables, IBA
- LOC609557: enables, IBA; IEA
- SMAD7 (SMAD family member 7): enables, IEA

Further genes annotated to more specific terms (3):
INHBA, MAGI2, SMAD6
